Organism: Homo sapiens
Source: Harmonizome dataset GO Molecular Function Annotations 2023
Set type: molecular function
Association: gene-molecular function associations from curated gene annotations
Measurement: association by literature curation

Genes (16):
- KCNK5 (potassium two pore domain channel subfamily K member 5)
- KCNK18 (potassium two pore domain channel subfamily K member 18)
- TMEM175 (transmembrane protein 175)
- KCNK7 (potassium two pore domain channel subfamily K member 7)
- KCNK9 (potassium two pore domain channel subfamily K member 9)
- KCNK6 (potassium two pore domain channel subfamily K member 6)
- KCNK17 (potassium two pore domain channel subfamily K member 17)
- KCNK3 (potassium two pore domain channel subfamily K member 3)
- KCNK2 (potassium two pore domain channel subfamily K member 2)
- KCNK15 (potassium two pore domain channel subfamily K member 15)
- KCNK4 (potassium two pore domain channel subfamily K member 4)
- KCNK10 (potassium two pore domain channel subfamily K member 10)
- KCNK1 (potassium two pore domain channel subfamily K member 1)
- KCNK12 (potassium two pore domain channel subfamily K member 12)
- KCNK16 (potassium two pore domain channel subfamily K member 16)
- KCNK13 (potassium two pore domain channel subfamily K member 13)

Gene set: potassium ion leak channel activity
Catalysis of the transport of a potassium ion across a membrane via a narrow pore channel that is open even in an unstimulated or 'resting' state. (Gene Ontology, GO_0022841)
Link: http://amigo.geneontology.org/amigo/term/GO:0022841
